collagen type III trimer
Xenopus tropicalis, Gene Ontology annotations

A collagen homotrimer of alpha1(III) chains; type III collagen triple helices associate to form fibrils.

Identifier: GO:0005586
Parent terms: is a fibrillar collagen trimer
Aspect: cellular component
Evidence codes: IBA biological aspect of ancestor

Genes annotated directly (1):
- col3a1 (collagen, type III, alpha 1 (Ehlers-Danlos syndrome type IV, autosomal dominant)): part of, IBA
